Curated Gene Ontology annotations of one organism
Evidence codes: IDA direct assay; ISS sequence or structural similarity

plasma membrane (cellular component, GO:0005886)
- opd (Parathion hydrolase): part of, IDA PMID:23574004

L-malate dehydrogenase (NAD+) activity (molecular function, GO:0030060)
- mdh (Malate dehydrogenase): enables, ISS

aryldialkylphosphatase activity (molecular function, GO:0004063)
- opd: enables, IDA PMID:23574004

Organism: Brevundimonas diminuta
